# SEC23IP

Organism: Homo sapiens
Source: Harmonizome dataset NURSA Protein-Protein Interactions
Set type: interacting protein
Association: protein-protein associations by co-occurrence of proteins in complexes recovered using IP-MS
Measurement: protein complex by immuno-precipitation followed by mass spectrometry

SEC23 interacting protein. This gene encodes a member of the phosphatidic acid preferring-phospholipase A1 family. The encoded protein is localized to endoplasmic reticulum exit sites and plays a critical role in ER-Golgi transport as part of the multimeric coat protein II complex. An orthologous gene in frogs is required for normal neural crest cell development, suggesting that this gene may play a role in Waardenburg syndrome neural crest defects. Alternatively spliced transcript variants have been observed for this gene. [provided by RefSeq, Feb 2011] (NCBI Entrez Gene Database, 11196)

Genes (2):
SEC31A, SEC13

Link: http://www.ncbi.nlm.nih.gov/gene/11196
